positive regulation of developmental growth (GO:0048639)
Caenorhabditis elegans, WormEnrichr library GO Biological Process 2018

Set type: genes annotated to a Gene Ontology biological process

Genes (64):
- kin-29 (Serine/threonine-protein kinase kin-29)
- unc-26 (Synaptojanin)
- sma-5 (Mitogen-activated protein kinase sma-5;Protein kinase domain-containing protein)
- fsn-1 (F-box/SPRY domain-containing protein 1)
- pde-2 (putative 3',5'-cyclic phosphodiesterase pde-2)
- che-2 (WD_REPEATS_REGION domain-containing protein)
- sma-10 (Leucine-rich repeats and immunoglobulin-like domains protein sma-10)
- unc-44 (AO66 ankyrin;Ankyrin-2;Trans-sialidase;UNC-44;ZU5 domain-containing protein)
- tax-6 (Serine/threonine-protein phosphatase 2B catalytic subunit)
- daf-2 (Insulin-like receptor subunit beta;Protein kinase domain-containing protein;receptor protein-tyrosine kinase)
- gld-3 (Defective in germ line development protein 3)
- daf-22 (Non-specific lipid-transfer protein-like 2)
- bli-4 (Endoprotease bli-4)
- sma-4 (Dwarfin sma-4;MH2 domain-containing protein)
- sma-9 (Transcription factor sma-9)
- sma-6 (Serine/threonine-protein kinase receptor sma-6)
- dlk-1 (Mitogen-activated protein kinase kinase kinase dlk-1)
- wdr-23 (DDB1- and CUL4-associated factor 11 homolog)
- sma-2 (Dwarfin sma-2;MH2 domain-containing protein)
- dpy-1 (VWFA domain-containing protein)
- dpy-18 (Prolyl 4-hydroxylase subunit alpha-1)
- zag-1 (Zinc finger E-box-binding homeobox protein zag-1)
- hse-5 (D-glucuronyl C5-epimerase)
- kpc-1 (Furin-like protease kpc-1)
- daf-4 (Cell surface receptor daf-4;Serine/threonine-protein kinase receptor;receptor protein serine/threonine kinase)
- swsn-1 (SANT domain-containing protein;SWI/SNF complex subunit SMARCC2;SWIRM-assoc_1 domain-containing protein)
- unc-53 (Adapter protein unc-53;Calponin-homology (CH) domain-containing protein)
- adt-2 (A disintegrin and metalloproteinase with thrombospondin motifs adt-2;Peptidase M12B domain-containing protein)
- drag-1 (Repulsive guidance molecule B homolog drag-1)
- unc-10 (Rab-3-interacting molecule unc-10)
- sma-1 (Spectrin beta chain)
- lrp-1 (Low-density lipoprotein receptor-related protein)
- spc-1 (Spectrin alpha chain)
- unc-40 (Netrin receptor unc-40)
- let-653 (Protein let-653)
- hst-6 (Heparan-sulfate 6-O-sulfotransferase)
- nac-2 (Sodium-dependent high-affinity dicarboxylate transporter 2)
- daf-16 (Forkhead box protein O)
- grdn-1 (Girdin homolog)
- sig-7 (Peptidyl-prolyl cis-trans isomerase sig-7)
- rnt-1 (Runt-related transcription factor rnt-1)
- sam-4 (BLOC-1-related complex subunit 5)
- egl-21 (Carboxypeptidase E)
- phb-1 (Mitochondrial prohibitin complex protein 1)
- unc-104 (Kinesin-like protein unc-104)
- egl-3 (Neuroendocrine convertase 2)
- tsp-21 (Tetraspanin-21)
- unc-5 (Netrin receptor unc-5)
- dhs-28 (Ketoreductase domain-containing protein)
- umps-1 (Orotidine 5'-phosphate decarboxylase)
- sma-3 (Dwarfin sma-3)
- raga-1 (GTP-binding protein)
- dbl-1 (Protein dbl-1)
- hst-2 (Heparan sulfate 2-O-sulfotransferase hst-2)
- aex-5 (Endoprotease aex-5)
- unc-73 (CRAL-TRIO domain-containing protein;DH domain-containing protein;Rho guanine nucleotide exchange factor 26;Triple functional domain protein)
- inpp-1 (Inositol polyphosphate-related phosphatase domain-containing protein)
- cnnm-1 (Metal transporter cnnm-1)
- pept-1 (Peptide transporter family 1)
- phb-2 (Mitochondrial prohibitin complex protein 2)
- dss-1 (putative 26S proteasome complex subunit dss-1)
- lin-35 (Retinoblastoma-like protein homolog lin-35)
- nhx-2 (Na(+)/H(+) exchanger protein 2)
- dpy-11 (Thioredoxin-related transmembrane protein 1)
